protein tyrosine kinase binding (GO:1990782)
Caenorhabditis elegans, WormEnrichr library GO Molecular Function GeneRIF

Set type: genes linked to the term through PubMed papers that mention both

Genes (28):
abl-1, act-1, aha-1, ahr-1, aip-1, cam-1, cdc-42, cebp-1, clk-1, daf-16, daf-2, erm-1, ets-4, hel-1, let-23, lin-18, nhr-49, par-3, par-6, pha-4, pqm-1, rig-3, sar-1, sem-5, sid-3,
skn-1, svh-2, vab-1
